phospholipase C-activating G protein-coupled receptor signaling pathway
Arabidopsis thaliana, Gene Ontology annotations

A G protein-coupled receptor signaling pathway in which the signal is transmitted via the activation of phospholipase C (PLC) and a subsequent increase in the intracellular concentration of inositol trisphosphate (IP3) and diacylglycerol (DAG). IP3 regulates the opening of calcium channels in intracellular calcium store, leading to the release of calcium into the cytosol. Calcium and DAG activate protein kinase C (PKC), which in turn activates downstream effectors.

Identifier: GO:0007200
Synonyms: G protein signaling, coupled to IP3 second messenger (phospholipase C activating); G protein signalling, coupled to IP3 second messenger (phospholipase C activating); G-protein coupled receptor signaling pathway coupled to IP3 second messenger; G-protein signaling, coupled to IP3 second messenger (phospholipase C activating); G-protein signalling, coupled to IP3 second messenger (phospholipase C activating); phospholipase C-activating G-protein coupled receptor signaling pathway
Parent terms: is a G protein-coupled receptor signaling pathway
Aspect: biological process
Evidence codes: IEA electronic annotation

Genes annotated directly: involved in, IEA (7):
DGK5, DGK1, DGK2, DGK7, DGK3, DGK4, DGK6
